Relations of Homo sapiens MIR29C in curated interaction databases, through Pathway Commons

MIR29C interacts with ADARB1 (BioGRID) [PMID 28431233]; AGO2 (BioGRID) [PMID 29955039]; AIMP1 (BioGRID) [PMID 28431233]; APOBEC3B (BioGRID) [PMID 28431233]; ATF1 (BioGRID) [PMID 28431233]; C1QBP (BioGRID) [PMID 28431233]; CELF1 (BioGRID) [PMID 28431233]; CELF2 (BioGRID) [PMID 28431233]; CPSF7 (BioGRID) [PMID 28431233]; DARS1 (BioGRID) [PMID 28431233]; DDX1 (BioGRID) [PMID 28431233]; DDX21 (BioGRID) [PMID 28431233]; DDX3X (BioGRID) [PMID 28431233]; DHX36 (BioGRID) [PMID 28431233]; DZIP3 (BioGRID) [PMID 28431233]; EDC4 (BioGRID) [PMID 28431233]; EIF2AK2 (BioGRID) [PMID 28431233]; EPRS1 (BioGRID) [PMID 28431233]; ESRP1 (BioGRID) [PMID 28431233]; FAM98A (BioGRID) [PMID 28431233]; FUS (BioGRID) [PMID 28431233]; G3BP2 (BioGRID) [PMID 28431233]; HNRNPA0 (BioGRID) [PMID 28431233]; HNRNPA1 (BioGRID) [PMID 28431233]; HNRNPA2B1 (BioGRID) [PMID 28431233].
MIR29C interacts with HNRNPA3 (BioGRID) [PMID 28431233]; HNRNPF (BioGRID) [PMID 28431233]; HNRNPH1 (BioGRID) [PMID 28431233]; HNRNPH2 (BioGRID) [PMID 28431233]; HNRNPH3 (BioGRID) [PMID 28431233]; HNRNPK (BioGRID) [PMID 28431233]; HNRNPL (BioGRID) [PMID 28431233]; HNRNPM (BioGRID) [PMID 28431233]; HNRNPR (BioGRID) [PMID 28431233]; IARS1 (BioGRID) [PMID 28431233]; IGF2BP1 (BioGRID) [PMID 28431233]; IGF2BP2 (BioGRID) [PMID 28431233]; IGF2BP3 (BioGRID) [PMID 28431233]; KARS1 (BioGRID) [PMID 28431233]; LARP7 (BioGRID) [PMID 28431233]; LARS1 (BioGRID) [PMID 28431233]; LIN28A (BioGRID) [PMID 28431233]; LRPPRC (BioGRID) [PMID 28431233]; MARS1 (BioGRID) [PMID 28431233]; MATR3 (BioGRID) [PMID 28431233]; MSI1 (BioGRID) [PMID 28431233]; MSI2 (BioGRID) [PMID 28431233]; MYEF2 (BioGRID) [PMID 28431233]; NOL6 (BioGRID) [PMID 28431233]; NONO (BioGRID) [PMID 28431233].
MIR29C interacts with NUDT21 (BioGRID) [PMID 28431233]; PDCD11 (BioGRID) [PMID 28431233]; PRMT1 (BioGRID) [PMID 28431233]; PTBP1 (BioGRID) [PMID 28431233]; PTBP3 (BioGRID) [PMID 28431233]; PUF60 (BioGRID) [PMID 28431233]; PUM1 (BioGRID) [PMID 28431233]; PURA (BioGRID) [PMID 28431233]; PURB (BioGRID) [PMID 28431233]; QARS1 (BioGRID) [PMID 28431233]; RARS1 (BioGRID) [PMID 28431233]; RBFOX2 (BioGRID) [PMID 28431233]; RBM14 (BioGRID) [PMID 28431233]; RBM14-RBM4 (BioGRID) [PMID 28431233]; RBM4 (BioGRID) [PMID 28431233]; RTCA (BioGRID) [PMID 28431233]; RTCB (BioGRID) [PMID 28431233]; SF3A1 (BioGRID) [PMID 28431233]; SF3B1 (BioGRID) [PMID 28431233]; SF3B2 (BioGRID) [PMID 28431233]; SF3B3 (BioGRID) [PMID 28431233]; SF3B4 (BioGRID) [PMID 28431233]; SFPQ (BioGRID) [PMID 28431233]; STRBP (BioGRID) [PMID 28431233]; SUGP2 (BioGRID) [PMID 28431233].
MIR29C interacts with SYNCRIP (BioGRID) [PMID 28431233]; TAF15 (BioGRID) [PMID 28431233]; TENT2 (BioGRID) [PMID 28431233]; TIAL1 (BioGRID) [PMID 28431233]; TRA2A (BioGRID) [PMID 28431233]; TRA2B (BioGRID) [PMID 28431233]; U2SURP (BioGRID) [PMID 28431233]; UPF1 (BioGRID) [PMID 28431233]; USP36 (BioGRID) [PMID 28431233]; UTP20 (BioGRID) [PMID 28431233]; YBX1 (BioGRID) [PMID 28431233]; YBX2 (BioGRID) [PMID 28431233]; YBX3 (BioGRID) [PMID 28431233]; ZFR (BioGRID) [PMID 28431233]; ZNF346 (BioGRID) [PMID 28431233].